SODIUM CYCLAMATE
Homo sapiens, Probes & Drugs

Targets (4):
- CA12 (carbonic anhydrase 12): biochemical pActivity 8.42
- CA14 (carbonic anhydrase 14): biochemical pActivity 8.18
- CA7 (carbonic anhydrase 7): biochemical pActivity 9.62
- CA9 (carbonic anhydrase 9): biochemical pActivity 7.09
